positive regulation of fatty acid biosynthetic process (GO:0045723)
Homo sapiens, miEAA, GO Annotations indirect mature

microRNAs (206):
hsa-miR-136-5p, hsa-miR-612, hsa-miR-4295, hsa-miR-6825-5p, hsa-miR-548ag, hsa-miR-26b-5p, hsa-miR-127-5p, hsa-miR-4798-3p, hsa-miR-6737-5p, hsa-miR-4422, hsa-miR-6883-5p, hsa-miR-25-3p, hsa-miR-548e-3p, hsa-miR-3689e, hsa-miR-30a-5p, hsa-miR-4763-5p, hsa-miR-30e-5p, hsa-miR-7843-5p, hsa-miR-20b-5p, hsa-miR-301a-3p, hsa-miR-301b-3p, hsa-miR-5189-5p, hsa-miR-3145-3p, hsa-miR-7854-3p, hsa-miR-891a-3p,
hsa-miR-4260, hsa-miR-6879-5p, hsa-miR-4748, hsa-miR-324-5p, hsa-miR-613, hsa-miR-548f-3p, hsa-miR-646, hsa-miR-18a-3p, hsa-miR-4510, hsa-miR-6127, hsa-miR-4790-3p, hsa-miR-7110-5p, hsa-miR-4651, hsa-miR-3692-3p, hsa-miR-4794, hsa-miR-6819-5p, hsa-miR-181b-5p, hsa-miR-9-3p, hsa-miR-548av-3p, hsa-miR-5196-5p, hsa-miR-4667-5p, hsa-miR-524-5p, hsa-miR-6860, hsa-miR-16-5p, hsa-miR-126-5p,
hsa-miR-192-5p, hsa-miR-20a-5p, hsa-miR-6752-5p, hsa-miR-4469, hsa-miR-6885-3p, hsa-miR-6756-5p, hsa-miR-4667-3p, hsa-miR-570-5p, hsa-miR-329-5p, hsa-miR-615-3p, hsa-miR-548aw, hsa-miR-8089, hsa-miR-3187-5p, hsa-miR-130b-5p, hsa-miR-4472, hsa-miR-664a-5p, hsa-miR-6735-5p, hsa-miR-4664-5p, hsa-miR-378g, hsa-miR-1178-5p, hsa-miR-892b, hsa-miR-4671-3p, hsa-miR-8485, hsa-miR-6835-5p, hsa-let-7b-5p,
hsa-miR-548aj-5p, hsa-miR-520d-5p, hsa-miR-6751-5p, hsa-miR-6130, hsa-miR-4643, hsa-miR-3161, hsa-miR-93-5p, hsa-miR-1322, hsa-miR-24-2-5p, hsa-miR-539-5p, hsa-miR-3689a-5p, hsa-miR-6862-3p, hsa-miR-320e, hsa-miR-1343-5p, hsa-miR-3620-3p, hsa-miR-548x-5p, hsa-miR-32-5p, hsa-miR-3667-3p, hsa-miR-92a-2-5p, hsa-miR-548g-5p, hsa-miR-21-5p, hsa-miR-6766-5p, hsa-miR-4756-5p, hsa-miR-17-5p, hsa-miR-149-3p,
hsa-miR-1468-3p, hsa-miR-30c-5p, hsa-miR-660-3p, hsa-miR-3191-3p, hsa-miR-548f-5p, hsa-miR-126-3p, hsa-miR-1227-5p, hsa-miR-3162-3p, hsa-miR-6881-3p, hsa-miR-6797-5p, hsa-miR-5683, hsa-miR-4463, hsa-miR-206, hsa-miR-19a-3p, hsa-miR-4747-5p, hsa-miR-3202, hsa-miR-92a-3p, hsa-miR-124-3p, hsa-miR-519d-3p, hsa-miR-6894-3p, hsa-miR-1249-5p, hsa-miR-5693, hsa-miR-27a-5p, hsa-miR-6835-3p, hsa-miR-155-5p,
hsa-miR-24-1-5p, hsa-miR-454-3p, hsa-miR-218-5p, hsa-miR-1470, hsa-miR-4464, hsa-miR-3689f, hsa-miR-194-3p, hsa-miR-486-3p, hsa-miR-215-5p, hsa-miR-3616-3p, hsa-miR-4780, hsa-miR-6842-5p, hsa-miR-6747-5p, hsa-miR-6803-5p, hsa-miR-1292-3p, hsa-miR-491-5p, hsa-miR-181a-5p, hsa-miR-6785-5p, hsa-miR-3689b-5p, hsa-miR-4697-3p, hsa-miR-608, hsa-miR-92b-3p, hsa-miR-210-3p, hsa-miR-6134, hsa-miR-3150a-3p,
hsa-miR-3124-3p, hsa-miR-6133, hsa-miR-3666, hsa-miR-4436b-3p, hsa-miR-6784-3p, hsa-miR-4804-3p, hsa-miR-106b-5p, hsa-miR-4720-3p, hsa-miR-193b-3p, hsa-miR-5589-5p, hsa-miR-342-5p, hsa-miR-1285-3p, hsa-miR-548a-3p, hsa-miR-4447, hsa-miR-138-5p, hsa-miR-564, hsa-miR-30d-5p, hsa-miR-548az-3p, hsa-miR-130b-3p, hsa-miR-3175, hsa-miR-5089-5p, hsa-miR-4652-5p, hsa-miR-92b-5p, hsa-miR-5196-3p, hsa-miR-8076,
hsa-miR-939-5p, hsa-miR-19b-3p, hsa-miR-3144-5p, hsa-miR-4728-5p, hsa-miR-142-3p, hsa-miR-4699-3p, hsa-miR-30b-5p, hsa-miR-6865-3p, hsa-miR-6871-5p, hsa-miR-6763-5p, hsa-miR-4501, hsa-miR-5586-3p, hsa-miR-3680-5p, hsa-miR-548g-3p, hsa-miR-4700-5p, hsa-miR-5193, hsa-miR-7-5p, hsa-miR-1321, hsa-miR-548ar-3p, hsa-miR-4731-5p, hsa-miR-130a-3p, hsa-miR-485-5p, hsa-miR-6721-5p, hsa-miR-6810-5p, hsa-miR-6129,
hsa-miR-548ba, hsa-miR-4632-5p, hsa-miR-599, hsa-miR-877-3p, hsa-miR-4739, hsa-miR-548ai
